GO term: embryonic skeletal system development
Species: Gallus gallus
Database: Gene Ontology annotations
Description: The process, occurring during the embryonic phase, whose specific outcome is the progression of the skeleton over time, from its formation to the mature structure.
Identifier: GO:0048706
Synonyms: embryonic skeletal development
Parent terms: is a skeletal system development; part of chordate embryonic development
Child terms with annotated genes: embryonic skeletal system morphogenesis (31); embryonic skeletal joint development (7)
Aspect: biological process
Evidence codes: IBA biological aspect of ancestor; IEA electronic annotation; ISS sequence or structural similarity

Genes annotated directly (4):
- CTDSPL2 (CTD small phosphatase like 2): involved in, ISS
- DLX2 (distal-less homeobox 2): involved in, IBA
- DLX6 (distal-less homeobox 6): involved in, IBA
- DLX5 (distal-less homeobox 5): involved in, IBA

Genes annotated directly: involved in, IEA (8):
- COL1A1 (collagen type I alpha 1 chain)
- DEAF1 (DEAF1 transcription factor)
- HAND2 (heart and neural crest derivatives expressed 2)
- NOG (noggin)
- PCSK5 (proprotein convertase subtilisin/kexin type 5)
- SULF1 (sulfatase 1)
- SULF2 (sulfatase 2)
- WNT11 (Wnt family member 11)

Further genes annotated to more specific terms (30):
HOXA4, HOXA1, IRX5, HOXB3, DSCAML1, HOXB9, SOX11, HOXB4, HOXA3, CTNNB1, WDR60, HOXA11, HOXD3, WNT9A, BMP4, HOXC11, LHX1, HOXD4, TWIST1, HOXD9, MTHFD1L, ALX1, NIPBL, FGFR2, HOXD11,
PDGFRA, HOXA9, NIPBLZ, HOXC9, OSR1
